Structure: SM1R.pap
Species: Caenorhabditis elegans
Database: Alliance of Genome Resources curated wild-type expression
Description: Diagonal tail muscle cell of pedigree SM1R.pap.
Identifier: WBbt:0007308
Parent terms: is a post-embryonic cell; is a diagonal muscle right

Genes expressed here (1):
- dig-1 (Mesocentin): (Nematoda Life Stage, in situ reporter) PMID:16887823
